Compounds and their targets, Probes & Drugs
Organism: Homo sapiens
Each line gives the genes, then the name.

MTCY10D7.26 (biochemical pActivity 4.7) -> WAY-297454
MTHFD1 (biochemical pActivity 4.39) -> KETOTREXATE
MTHFD2 (biochemical pActivity 5.8) -> DS44960156
MTHFD2 (biochemical pActivity 8.2); MTHFD1 (biochemical pActivity 6.24) -> DS18561882
MTNN (biochemical pActivity 10.19) -> PD005589
MTNN (biochemical pActivity 4.96) -> PD095797
MTNN (biochemical pActivity 8.85); MTAP (biochemical pActivity 10.05); MTF (biochemical pActivity 7.62) -> MT-DADMe-ImmA
MTNN (biochemical pActivity 9.0) -> PD005162
MTNR1A (agonist; biochemical pActivity 10.5; cellular pActivity 10.52); MTNR1B (cellular pActivity 10.15) -> PD049950
MTNR1A (agonist; biochemical pActivity 10.96); MTNR1B (agonist; biochemical pActivity 10.18) -> [125I]SD6
MTNR1A (agonist; biochemical pActivity 6.83); MTNR1B (agonist; biochemical pActivity 8.15; cellular pActivity 8.15) -> UCSF4226
MTNR1A (agonist; biochemical pActivity 7.1; cellular pActivity 7.09); MTNR1B (partial agonist; biochemical pActivity 9.45; cellular pActivity 9.23) -> S24773
MTNR1A (agonist; biochemical pActivity 9.5); MTNR1B (agonist; biochemical pActivity 10.2) -> TASIMELTEON
MTNR1A (antagonist; biochemical pActivity 6.65); MTNR1B (antagonist; biochemical pActivity 7.15) -> S-20928
MTNR1A (antagonist; biochemical pActivity 6.7; cellular pActivity 6.98); FTL (biochemical pActivity 4.55); MTNR1B (antagonist; biochemical pActivity 9.1; cellular pActivity 9.08) -> AH-024
MTNR1A (antagonist; biochemical pActivity 7.9; cellular pActivity 7.89); MTNR1B (antagonist; biochemical pActivity 9.05; cellular pActivity 9.04) -> UCM 549
MTNR1A (biochemical pActivity 10.31); MTNR1B (biochemical pActivity 10.24) -> Melatonin,2-Bromo
MTNR1A (biochemical pActivity 4.9) -> PD242367
MTNR1A (biochemical pActivity 5.2) -> PD217230
MTNR1A (biochemical pActivity 5.28); MTNR1B (biochemical pActivity 5.28) -> ICX5608919
MTNR1A (biochemical pActivity 5.4) -> N-Cyclobutanoyltryptamine
MTNR1A (biochemical pActivity 5.58); MTNR1B (biochemical pActivity 5.17); NQO2 (biochemical pActivity 8.04; cellular pActivity 8.04) -> CHEMBL457992
MTNR1A (biochemical pActivity 5.7) -> PD217591
MTNR1A (biochemical pActivity 5.72); MTNR1B (biochemical pActivity 5.72) -> ICX5608917
MTNR1A (biochemical pActivity 5.89; cellular pActivity 5.89); MTNR1B (antagonist; biochemical pActivity 8.1; cellular pActivity 8.06) -> UCM 454
MTNR1A (biochemical pActivity 6.61); MTNR1B (biochemical pActivity 6.61) -> PD193033
MTNR1A (biochemical pActivity 6.84); MTNR1B (biochemical pActivity 6.84); NOTUM (biochemical pActivity 4.43; cellular pActivity 4.43) -> PD241951
MTNR1A (biochemical pActivity 7.0); MTNR1B (biochemical pActivity 7.89) -> PD129102
MTNR1A (biochemical pActivity 7.21); MTNR1B (biochemical pActivity 7.21) -> PD241267
MTNR1A (biochemical pActivity 7.49; cellular pActivity 7.5); MTNR1B (partial agonist; biochemical pActivity 9.6; cellular pActivity 9.6) -> PD046511
MTNR1A (biochemical pActivity 7.76); MTNR1B (biochemical pActivity 7.76) -> PD241558
MTNR1A (biochemical pActivity 8.28); MTNR1B (biochemical pActivity 8.28) -> ICX5608915
MTNR1A (biochemical pActivity 8.52); MTNR1B (biochemical pActivity 8.52) -> N-(2-Methoxy-phenethyl)-acetamide
MTNR1A (biochemical pActivity 8.68; cellular pActivity 9.6); MTNR1B (biochemical pActivity 9.1; cellular pActivity 9.09); MT2A (biochemical pActivity 9.1) -> ACH-000143
MTNR1A (biochemical pActivity 8.77); MTNR1B (biochemical pActivity 8.77); NQO2 (cellular pActivity 7.19) -> PD186739
MTNR1A (biochemical pActivity 9.04); MTNR1B (biochemical pActivity 9.04) -> ICX5608916
MTNR1A (biochemical pActivity 9.1) -> PD231963
MTNR1A (biochemical pActivity 9.32); MTNR1B (biochemical pActivity 9.32); FTL (biochemical pActivity 4.55) -> AH-002
MTNR1A (cellular pActivity 10.76); MTNR1B (cellular pActivity 10.76) -> Ramelteon-d5
MTNR1A (cellular pActivity 5.42); MTNR1B (cellular pActivity 6.47) -> PD218646
